RAC2 (Homo sapiens): relations recorded in MSigDB transcription factor motif sets

RAC2 has its expression controlled by LEF1; MEIS1; MYOD1; SPI1; TCF3.